Organism: Homo sapiens
Source: Harmonizome dataset GeneRIF Biological Term Annotations
Set type: biological term
Association: gene-biological term associations from literature-supported statements describing functions of genes
Measurement: association by literature curation

Genes (15):
- ACAN (aggrecan)
- B2M (beta-2-microglobulin)
- BGN (biglycan)
- CCN2 (cellular communication network factor 2)
- CHST3 (carbohydrate sulfotransferase 3)
- COMT (catechol-O-methyltransferase)
- CXCL10 (C-X-C motif chemokine ligand 10)
- ESR1 (estrogen receptor 1)
- PGR (progesterone receptor)
- PSMD9 (proteasome 26S subunit, non-ATPase 9)
- SLC26A2 (solute carrier family 26 member 2)
- TAC1 (tachykinin precursor 1)
- TGFB1 (transforming growth factor beta 1)
- TNC (tenascin C)
- TTR (transthyretin)

Gene set: carpal
